Gene set: 17287849-SuppTable1b
Species: Homo sapiens
Database: Harmonizome dataset GeneSigDB Published Gene Signatures
Study: PMID:17287849
Link: http://genesigdb.org/genesigdb/signaturedetail.jsp?signatureId=17287849-SuppTable1b
Set type: PubMedID
Association: gene-PubMedID associations by PubMedID of publication reporting gene signature
Measurement: association by data aggregation

Genes (22):
ADCY8, APBB2, CCR4, CDC14A, CENPQ, CHST8, EXT1, GNRH2, GYPA, HMGB1P17, IL33, MICAL2, NEFL, NEURL1, NR5A2, OR3A2, PDAP1, PDE10A, PROS1, SLC10A1, STATH, TBXA2R
